# WP183 Proteasome Degradation

Organism: Homo sapiens
Source: miEAA, miRWalk Pathways mature

microRNAs (111):
- hsa-let-7a-5p
- hsa-let-7b-5p
- hsa-let-7c-5p
- hsa-let-7d-5p
- hsa-let-7e-5p
- hsa-miR-1-3p
- hsa-miR-100-5p
- hsa-miR-101-3p
- hsa-miR-103a-3p
- hsa-miR-106b-5p
- hsa-miR-107
- hsa-miR-10a-5p
- hsa-miR-10b-5p
- hsa-miR-1180-3p
- hsa-miR-122-5p
- hsa-miR-1226-3p
- hsa-miR-1229-3p
- hsa-miR-1236-3p
- hsa-miR-124-3p
- hsa-miR-125b-5p
- hsa-miR-128-3p
- hsa-miR-1287-5p
- hsa-miR-1301-3p
- hsa-miR-130b-3p
- hsa-miR-132-3p
- hsa-miR-138-5p
- hsa-miR-142-3p
- hsa-miR-148a-3p
- hsa-miR-148b-3p
- hsa-miR-148b-5p
- hsa-miR-149-5p
- hsa-miR-152-3p
- hsa-miR-155-5p
- hsa-miR-15a-5p
- hsa-miR-15b-5p
- hsa-miR-16-5p
- hsa-miR-17-3p
- hsa-miR-181a-5p
- hsa-miR-181b-5p
- hsa-miR-182-5p
- hsa-miR-183-5p
- hsa-miR-185-3p
- hsa-miR-186-5p
- hsa-miR-188-5p
- hsa-miR-18a-3p
- hsa-miR-18a-5p
- hsa-miR-191-5p
- hsa-miR-192-5p
- hsa-miR-193b-3p
- hsa-miR-196a-5p
- hsa-miR-197-3p
- hsa-miR-19b-3p
- hsa-miR-200a-3p
- hsa-miR-20a-5p
- hsa-miR-210-3p
- hsa-miR-214-3p
- hsa-miR-215-5p
- hsa-miR-219a-5p
- hsa-miR-221-3p
- hsa-miR-222-3p
- hsa-miR-23a-3p
- hsa-miR-23b-3p
- hsa-miR-24-3p
- hsa-miR-25-3p
- hsa-miR-26a-5p
- hsa-miR-26b-5p
- hsa-miR-27b-3p
- hsa-miR-296-3p
- hsa-miR-29b-3p
- hsa-miR-29c-3p
- hsa-miR-30a-5p
- hsa-miR-30c-5p
- hsa-miR-30d-5p
- hsa-miR-30e-5p
- hsa-miR-320a-3p
- hsa-miR-324-3p
- hsa-miR-324-5p
- hsa-miR-328-3p
- hsa-miR-331-3p
- hsa-miR-342-5p
- hsa-miR-346
- hsa-miR-34a-5p
- hsa-miR-361-5p
- hsa-miR-375-3p
- hsa-miR-378a-3p
- hsa-miR-378a-5p
- hsa-miR-409-3p
- hsa-miR-421
- hsa-miR-423-3p
- hsa-miR-423-5p
- hsa-miR-425-5p
- hsa-miR-484
- hsa-miR-590-3p
- hsa-miR-615-3p
- hsa-miR-7-5p
- hsa-miR-744-5p
- hsa-miR-760
- hsa-miR-769-3p
- hsa-miR-769-5p
- hsa-miR-877-3p
- hsa-miR-877-5p
- hsa-miR-9-5p
- hsa-miR-92a-1-5p
- hsa-miR-92a-3p
- hsa-miR-92b-3p
- hsa-miR-93-3p
- hsa-miR-93-5p
- hsa-miR-940
- hsa-miR-98-5p
- hsa-miR-99a-5p
- hsa-miR-99b-5p
